Compounds and their targets, Probes & Drugs
Organism: Homo sapiens

PF-06291874: CHRM5 (biochemical pActivity 5.07); GLP1R (biochemical pActivity 5.5); GCGR (antagonist; cellular pActivity 7.85; drug target)
AM-4668: CHRM5 (biochemical pActivity 5.16); SLC6A3 (biochemical pActivity 5.35); FFAR1 (agonist; biochemical pActivity 7.44; cellular pActivity 7.94)
NVP CXCR2 20: CHRM5 (biochemical pActivity 5.18); CX3CR1 (cellular pActivity 5.85); CXCR2 (cellular pActivity 7.12)
TC-G 1001: CHRM5 (biochemical pActivity 5.28); GPR35 (cellular pActivity 5.1)
ML172: CHRM5 (biochemical pActivity 5.72; cellular pActivity 5.72)
ML326 Analog: CHRM5 (biochemical pActivity 5.85)
VU 6008667: CHRM5 (biochemical pActivity 5.92; cellular pActivity 5.92)
AC-260584: CHRM5 (biochemical pActivity 6.0); CHRM1 (allosteric modulator; biochemical pActivity 7.39); CHRM3 (biochemical pActivity 5.23)
ML326: CHRM5 (biochemical pActivity 6.39)
DCB: CHRM5 (cellular pActivity 5.12)
PD096108: CHRM5 (cellular pActivity 5.46)
DMeOB: CHRM5 (cellular pActivity 5.52)
VU 0365114: CHRM5 (cellular pActivity 5.68)
(Rac)-VU 6008667: CHRM5 (cellular pActivity 5.75)
PRAMIRACETAM: CHRM5 (modulator)
PRIFINIUM: CHRM5 (modulator)
CIMETROPIUM: CHRM5 (modulator)
OXITROPIUM: CHRM5 (modulator)
EMEPRONIUM: CHRM5 (modulator)
alpha-conotoxin GI: CHRNA1 (antagonist)
NERAMEXANE: CHRNA10 (antagonist; drug target); CHRNA9 (antagonist; drug target)
GANTACURIUM: CHRNA3 (antagonist)
MM-110: CHRNA3 (antagonist); CHRNA2 (antagonist)
alpha-conotoxin AuIB: CHRNA3 (biochemical pActivity 6.11); CHRNB4 (biochemical pActivity 6.11)
α-conotoxin TxIA: CHRNA3 (biochemical pActivity 8.46); CHRNB2 (biochemical pActivity 8.46); CHRNA5 (antagonist)
PD057480: CHRNA3 (cellular pActivity 4.8); CHRNB4 (cellular pActivity 4.8); CHRNA7 (cellular pActivity 5.7)
SR 16584: CHRNA3 (cellular pActivity 5.67); CHRNB4 (cellular pActivity 5.67)
LARAZOTIDE: CHRNA3 (partial agonist; drug target); CHRNB4 (partial agonist; drug target); HP (modulator)
SIMPINICLINE: CHRNA4 (agonist; drug target); CHRNB2 (agonist; drug target)
LY 2087101: CHRNA4 (allosteric modulator); CHRNA7 (allosteric modulator); CHRNA2 (allosteric modulator)
SUVN-911: CHRNA4 (antagonist; biochemical pActivity 8.82)
CMI-489: CHRNA4 (biochemical pActivity 10.0); CHRNB2 (biochemical pActivity 10.0)
PD092521: CHRNA4 (biochemical pActivity 10.04); CHRNB2 (biochemical pActivity 10.04)
PD092551: CHRNA4 (biochemical pActivity 10.14); CHRNB2 (biochemical pActivity 10.14)
ABT-594: CHRNA4 (biochemical pActivity 10.52)
PD093118: CHRNA4 (biochemical pActivity 4.51); CHRNB2 (biochemical pActivity 4.51)
PD090456: CHRNA4 (biochemical pActivity 4.55); CHRNB2 (biochemical pActivity 4.55); CHRNA7 (biochemical pActivity 8.02)
PD093110: CHRNA4 (biochemical pActivity 4.59); CHRNB2 (biochemical pActivity 4.59)
PD093120: CHRNA4 (biochemical pActivity 4.62); CHRNB2 (biochemical pActivity 4.62)
PD093124: CHRNA4 (biochemical pActivity 4.7); CHRNB2 (biochemical pActivity 4.7)
